Organism: Mus musculus
Source: RegNetwork

Targets (325):
Egln2 Kdm6a Crebzf Ubqln2 E4f1 Zfhx4 Coq10b Mtf2 Ttll9 Gria3 Ptbp2 Antxr1 Zbtb43 Mest Cnksr3 Srek1ip1 Taok1 Fst Creb1 Fundc1 Minar2 Slc12a1 Qtman Acan Man1a
Asxl2 Cdc5l Rnase10 Lin28b Celf2 Tle4 Slc24a2 Ipo5 Skap1 Cavin4 Tspyl5 Ncdn Foxd3 Crispld2 Cpeb2 Spats2l Cxxc5 Rhot1 Zbtb34 Elk3 Amph Ncbp3 Cyb5b Togaram1 Ubqln1
Mn1 Pdcd10 Dyrk1a Gad2 Vat1 Hnrnpd Prrg2 Cdipt Srsf10 Oser1 Frk Prom1 Tsc22d4 Rps6kb1 Ccdc92b Fgf10 Ephb3 Mastl Pde3b Sltm BC026585 Mapk6 Dhx40 Luzp2 Fbxw16
Rftn1 Rpgrip1l Ryr2 Hycc1 Csnk1g1 Ltf Ripor2 Bex2 Cnot4 Ankrd40 Ccar1 Dip2c Upf2 Serpinb9g Fkbp3 Kcnk13 Phip Slc12a5 Sall3 Gprc5c Rgs8 Abcc9 Slitrk6 Glcci1 Amigo2
Simc1 Zfhx3 Eif5 Bmi1 Strip1 Acly Lurap1l Ssh2 Neurod6 Slc5a6 Dync1i2 Iffo2 Smgc Ank3 Foxj3 Nfxl1 Ppp2r2a Arhgap36 Tgfbr2 Gpr63 Syncrip Nrg1 Hs3st5 Lmo2 Zfp346
Vdac3 Phactr3 Cpxcr1 Map2k1 Csprs Arhgap9 Tnfrsf18 Mapre2 Hao1 Pard3 Hnrnpdl Gmnn Brsk1 Shisa7 Gm5460 Pex7 Git1 Miga1 Bcor Hoxc5 Adcy9 Gabrg2 Pten Hdlbp Rlim
Atg4c Kmt2c Dek Arhgap21 Snx7 Ccdc122 Gm15348 Marchf8 Pxmp2 Ctc1 Ube2n Zfp148 Cct6b Srsf11 Bfar Pias2 Tnn Epc1 Mefv Cenpl Srbd1 Plcxd3 Ccn3 Impa1 Npy6r
Pkp4 Mllt3 Serpine1 Npas3 Sc5d Triap1 Chst15 Nufip2 Smc2 Dnajc27 Sec24c Rin3 Armcx3 Itgb1bp2 Dcx Senp6 Zfp449 Tesk2 Hsph1 Nfkbib Ap3m1 Nemp2 Kalrn Tent4b Mindy2
Abca4 Patz1 Mrpl3 Kcnc3 Tmigd1 Abcf2 Prdm8 Elovl5 Klhdc2 Sowahb Smim14 Sh3rf1 Ccdc192 Dusp2 Hnrnpab Chmp5 Bclaf1 Cacna1d Ablim2 Snx3 Wtap Tm9sf3 Chd9 Bub3 Saxo6
Sgms1 Itpr1 Asph Synj1 Fzd1 Zmat3 Cd40lg Slf2 Wfdc6a Arih1 Akap11 Mbnl1 Tmem260 Rbbp5 Rprd2 Pafah1b1 Eif2ak3 Lrch1 Chn2 Dmd Snapc1 Gm11992 Olfm3 2510009E07Rik Hnrnpul2
Prkdc Cib1 Ncf1 Fam133b Cldn18 Efnb2 Hbp1 Cxcl13 Scamp1 Aptx Hsd17b11 C77370 Arpp21 Ube2g1 Tfap2b Rnf145 Thrb Cntd1 Cbx6 Ubfd1 Fmn2 Nt5c2 Fam135a Peli2 Trak1
Nfatc2 Kirrel2 Phf21a Atp5mc3 Impdh1 Serp1 Ptchd1 Zc2hc1a Herc2 Map3k3 Lrrc8a Cbx4 Slc35b3 Tex2 Rps27l Plcl2 Cst11 Agap1 Mtpap Foxi1 Aff4 Sdad1 Gria2 Ppp4r3a Spcs3
Dnaaf11 Parp11 Mef2c Cartpt Fastkd2 Ccl7 Cldn8 Nrarp Cdkal1 Cstf3 Klhl13 Colec10 Dcc Atp6v1e2 Wfdc6b Tnc Endou Reps2 Epha7 Anxa4 Pds5b Zfp831 Stc2 Zfp423 Angpt1

Regulator: mmu-miR-489-3p
